Organism: Danio rerio
Source: FishEnrichr library GO Biological Process GeneRIF Predicted zscore
Set type: genes predicted for the term from their co-expression with genes already linked to it

Genes (72):
- hnf1ba (HNF1 homeobox Ba)
- top2a (DNA topoisomerase II alpha)
- ptgdsb.1 (prostaglandin D2 synthase b, tandem duplicate 1)
- lnx2b (ligand of numb-protein X 2b)
- mylipa (myosin regulatory light chain interacting protein a)
- ryk (receptor like tyrosine kinase)
- smad5 (SMAD family member 5)
- wls (Wnt ligand secretion mediator)
- hcfc1a (host cell factor C1a)
- cemip2 (cell migration inducing hyaluronidase 2)
- yap1 (Yes1 associated transcriptional regulator)
- llgl1 (LLGL scribble cell polarity complex component 1)
- ncaph (non-SMC condensin I complex, subunit H)
- micall2b (mical-like 2b)
- fgfr1a (fibroblast growth factor receptor 1a)
- mid1ip1l (MID1 interacting protein 1, like)
- dnmt1 (DNA methyltransferase 1)
- cnot8 (CCR4-NOT transcription complex, subunit 8)
- rer1 (retention in endoplasmic reticulum sorting receptor 1)
- ptgs2a (prostaglandin-endoperoxide synthase 2a)
- tnpo2a (transportin 2a)
- racgap1 (Rac GTPase activating protein 1)
- cldnb (claudin b)
- aurka (aurora kinase A)
- cyp11a1.1 (cytochrome P450 family 11 subfamily A member 1, tandem duplicate 1)
- arf5 (ADP-ribosylation factor 5)
- slc5a12 (solute carrier family 5 member 12)
- ehd1b (EH domain containing 1b)
- csnk1da (casein kinase 1, delta a)
- septin9a (septin 9a)
- celf1 (cugbp, Elav-like family member 1)
- ccne1 (cyclin E1)
- tjp3 (tight junction protein 3)
- lmo7b (LIM domain 7b)
- slc26a6l1 (solute carrier family 26 member 6, like 1)
- bmb (brambleberry)
- atp1a1a.5 (ATPase Na+/K+ transporting subunit alpha 1a, tandem duplicate 5)
- ccnb2 (cyclin B2)
- ccnb1 (cyclin B1)
- ajuba (ajuba LIM protein)
- dlx3b (distal-less homeobox 3b)
- sass6 (SAS-6 centriolar assembly protein)
- ackr3b (atypical chemokine receptor 3b)
- slc4a2a (solute carrier family 4 member 2a)
- tmprss4a (transmembrane serine protease 4a)
- pard6gb (par-6 family cell polarity regulator gamma b)
- anln (anillin, actin binding protein)
- ctsba (cathepsin Ba)
- creb3l2 (cAMP responsive element binding protein 3 like 2)
- cad (carbamoyl-phosphate synthetase 2, aspartate transcarbamylase, and dihydroorotase)
- dtl (denticleless E3 ubiquitin protein ligase adapter)
- hdac1 (histone deacetylase 1)
- jmjd6 (jumonji domain containing 6, arginine demethylase and lysine hydroxylase)
- tp63 (tumor protein p63)
- uhrf1 (ubiquitin-like with PHD and ring finger domains 1)
- slc12a3 (solute carrier family 12 member 3)
- grhl1 (grainyhead like transcription factor 1)
- csad (cysteine sulfinic acid decarboxylase)
- cd2ap (CD2 associated protein)
- unga (uracil DNA glycosylase a)
- myh9a (myosin, heavy chain 9a, non-muscle)
- cdh1 (cadherin 1, type 1, E-cadherin (epithelial))
- aurkb (aurora kinase B)
- lrp2a (low density lipoprotein receptor-related protein 2a)
- plk1 (polo-like kinase 1 (Drosophila))
- zbtb16a (zinc finger and BTB domain containing 16a)
- ctnna1 (catenin alpha 1)
- jupa (junction plakoglobin a)
- ren (renin)
- hbaa1 (hemoglobin, alpha adult 1)
- ncapd2 (non-SMC condensin I complex, subunit D2)
- micall2a (mical-like 2a)

Gene set: epithelial cell-cell adhesion (GO:0090136)
